abnormal trabecular bone volume
Mus musculus, Mouse Genome Informatics, Mammalian Phenotype annotations of single-gene genotypes

any anomaly in the amount of space occupied by trabecular bone tissue in the skeleton

Identifier: MP:0010877
Synonyms: abnormal cancellous bone volume; abnormal spongy bone volume; abnormal spongy spongiosa volume; abnormal spongy substance volume; abnormal substantia trabecularis volume
Parent terms: is a abnormal trabecular bone morphology; is a abnormal bone volume
Child terms with annotated genes: increased trabecular bone volume (52); decreased trabecular bone volume (57)

Genes whose perturbation gives this phenotype (3):
- Farp2 (FERM, RhoGEF and pleckstrin domain protein 2): Farp2<tm1Akum>/Farp2<tm1Akum> PMID:20702777
- Pdk4 (pyruvate dehydrogenase kinase, isoenzyme 4): Pdk4<tm1Tok>/Pdk4<tm1Tok> PMID:21803180
- Abcb4 (ATP-binding cassette, sub-family B member 4): Abcb4<tm1Bor>/Abcb4<tm1Bor> PMID:23545228

Further genes annotated to more specific terms (107):
Tyrobp Vdr Pdia3 Ppib Bbln Inpp5d P3h1 Selenow Nfe2 Col1a1 Slc10a7 Stat1 Fgfr3 Zbtb40 Nos1 Mir188 Sost Gsk3b Twsg1 Ncor2 Chsy1 Cd47 Lrp4 Ager Esrra
Col2a1 Tnfsf14 Ptpre Nbr1 Phex Mepe Mcph1 Clec2d Csf1 Plcg2 Sfrp4 Lrrk1 Pcdh7 Spon1 Mecom Hfe Postn Ank hydro Serpinf1 Jdp2 Tmem263 F2r Plekhm1 P3h4
Bmncr Lgals3 Notch3 Bmp3 Clcn7 Siglec15 Wdr4 Prdm5 Rassf2 Gpr65 Rin3 Ccr2 Fam20c Ptpn2 Cnmd Xylt1 Sostdc1 Ror2 Tmem178 Ifitm5 Klf10 Zfp467 Fzd9 Notch2 Gnptab
Ackr1 Apoe Evc2 Mir338 Adipoq Tmem119 Idua Kitl Son Clec11a Socs2 Tmem64 Ibsp Runx3 Ciita Cldn18 Cst5 Gata1 Irak3 Ctsk Thra Fig4 Sh3bp2 Wwox Isg15
Idh2 Scube2 Pyy Itln1 Mfap2 Tnfsf11 Tnfrsf11a
